blood vessel
Homo sapiens, Harmonizome dataset TISSUES Text-mining Tissue Protein Expression Evidence Scores

Any of the vessels through which blood circulates in the body. (BRENDA Tissue and Enzyme Source Ontology, BTO_0001102)

Set type: tissue
Association: protein-tissue associations from automated text-mining of biomedical literature
Measurement: association by text-mining

Genes (1648):
NOS3, ACE, VEGFA, ICAM1, VWF, ALB, VCAM1, PLAT, HBA1, HBA2, KNG1, SELE, CRP, EDN1, REN, FGF2, INS, APOE, TNF, F3, SELP, CD34, F8, SOD2, KDR,
FN1, FLT1, PLG, CDH5, AKT1, MMP9, THBD, MMP2, NPPA, APOB, EDNRA, SERPINC1, CCL2, IL6, IL1B, ANGPT1, SERPINE1, NPR1, TAC1, GUCY2C, F2, TGFB1, DECR1, CAT, CALCA,
AAAS, ITGA2B, PGF, HIF1A, CASP3, ANGPT2, MPO, ESAM, VEGFC, TNNT2, LDLR, COL18A1, LPA, PTGS2, APOA1, PCNA, CXCL8, PDGFB, HMOX1, SELL, FGF1, CAV1, CD68, THBS1, COG2,
NPY, NOTCH1, DNAH8, OLR1, TNNI3, ADM, PTGIR, ATR, F5, DNTT, ALPL, CD44, ALPG, ALPP, TIMP1, SEBOX, ITGAM, CLDN5, PLAU, LYVE1, OCLN, MTHFR, CXCL12, TFPI, IGF1,
PROM1, JUN, LPL, SCARB1, MB, ITGA4, SRC, F2R, TP53, PPARG, GCG, ELN, BAX, CD36, GLB1, MCAM, NOX4, ENG, PROS1, PF4, TYMP, GJA1, CSN3, LDB3, NRP1,
TIE1, CD4, TIMP2, MBTPS1, FLT4, TJP1, GPX1, PLA2G1B, F7, RAC1, MYLK, RAC3, SCARB2, IL1A, ANG, MMP1, AGTR1, NOS2, CYBA, TSPO, FTH1, SMUG1, PDE5A, FTL, NPS,
AVP, CD79A, EDN3, SPP1, TLR4, ESR1, GPX4, GPX5, PDPN, PON1, ANXA5, DLL4, GOT2, CALM1, CALM2, CALM3, PIK3C2A, MLX, SST, VIP, TF, FBN1, PCLAF, MAPK3, TBXA2R,
NPPB, LEP, SELPLG, PTH, GOT1, PPBP, PROCR, STAT3, UTS2, SERPINF2, NOTCH4, NPPC, AGT, CCN2, BMPR2, ITGAL, HSPA4, TH, EFNB2, GJA4, CD40LG, PPP1R12A, HMGCR, MMP3, CETP,
AGER, MGAM, PROX1, ETV3, TNC, AFP, ADAMTS13, SOD3, PTGS1, ELANE, MTOR, ACVRL1, CADM1, AOC3, TBXAS1, ABCA1, LOX, NT5E, CMA1, SLC2A1, TAGLN, CBS, PTGIS, GFAP, MME,
SLC25A16, PDGFRB, NFKBIA, ECE1, ITGB3, MMP14, MYH11, VASP, EDA, C5AR1, AQP4, NOTCH3, FOS, AQP1, VEGFB, IL10, EPHB4, EDNRB, CST3, NOX1, MGP, CALD1, POMC, PPARA, EGFR,
HPSE, AKR1B1, GJA5, FGFR1, VCL, ABCB1, KLF2, PXN, ITGA2, MMD, SDC2, APOH, NES, F12, TNFRSF11B, TRPC1, ICAM2, KCNMA1, TBX1, ADCY2, LYZ, ENO2, CSF2, ITGB2, AOC2,
HSPD1, F9, PGRMC1, MAEA, CYP2J2, NGF, NOS1, MAPK14, DCN, ACHE, PTGDS, PLA2G7, EGR1, CCND1, APOC3, MADCAM1, PRTN3, CD40, HMGB1, JAK2, GAPDH, PAPPA, MAPK8, ACTG1, TNFRSF1A,
TAP1, COX5A, VCAN, SMAD2, ACTB, CD59, CCR2, CXCL10, RNASEH2A, CSN1S1, SIRT1, ADO, AMH, CXCR2, P2RY2, JAG1, HGF, PARP1, S1PR1, MET, TIMP3, HSP90AA1, CALCRL, BGN, RETN,
ETS1, PDGFA, APOA2, AHSG, THY1, SMPD1, CD55, CA8, F10, KCNJ13, TRPC6, CASP8, IL2, CX3CR1, TLR2, MMP7, ADRA1D, DPP4, EPHX2, ANXA2, FGD1, RBFOX3, CXCL1, CDC42, ACE2,
MYOCD, BMP2, TNFRSF1B, RICTOR, HP, CCM2, BCL2L1, HPR, PTPN11, LIPG, ACP3, BCHE, UBAP1, TACR1, CS, DBH, BDNF, ERBB2, TRIM37, FBXL20, CX3CL1, HBEGF, GCH1, APLNR, LCAT,
FASLG, TXN, THBS2, ESM1, TFRC, MMP12, F2RL1, ARHGEF12, TGFBR1, SMTN, TGFBR2, TRPV1, NR3C2, PDGFC, CTSS, ADRA1B, ADRA1A, GGT1, DLL1, HRAS, SERPIND1, NID1, KRIT1, LAMB2, INSR,
ADRB1, MIF, PPIG, CASP9, CCR5, IL1RN, KCNA5, BMP4, EIF2AK3, CCL3, PRRC2A, BDKRB1, PSMC6, PTEN, HLA-B, MAP2, TRPC4, WT1, EPO, NF1, TRPV4, BCL2, ADA, S100A9, KLK1,
EPOR, P2RX1, VASH1, CCL5, F11R, ESR2, NRP2, HLA-C, SPARC, S100B, CCL21, NPR3, TGFB2, PRB3, CDKN1A, HEY2, SCX, EDN2, CTSD, SYP, CABIN1, PLN, PPP1R14A, CXCL16, CXCR3,
ITGAV, COL4A3, CA2, GHRL, BSG, VEGFD, MMP13, BDKRB2, HEY1, PDZK1IP1, CPB1, GAL, CD163, DDAH1, KLKB1, CDH1, CCL13, ROBO4, ABCC6, ADORA1, BIRC5, IGFBP3, DUOX1, CDH2, DDAH2,
SMAD3, NFE2L2, CCN1, RAMP1, DUOX2, CHGA, ALOX5, SERPINB1, ADRB2, SAA1, MYLK3, EGFL7, CPB2, TRPC3, ABCG1, RAMP2, DNM2, COL3A1, EPHA2, NPHS1, GSTA4, PITX1, BGLAP, ROCK2, ROCK1,
ANPEP, GPIHBP1, ABCG2, PNMA2, AIF1, TARBP2, IL18, APP, ACKR5, GSTA1, CXCL9, CTSB, NAMPT, CREB1, RARA, DNM1, GPANK1, GSTA2, LTF, GSTA3, CYP20A1, EFS, UBR5, STAT1, FTCD,
LGALS3, IL4, CTTN, CR1, SPHK1, ID1, TTR, SDC1, CTSC, SDC4, CDKN2A, CXCR4, TPM1, APOA5, CLEC4M, CXCR1, KCNJ8, ST8SIA2, IRS1, B2M, GRP, LCN2, IFNA1, GATA2, TGFB3,
XDH, HAS1, PTCH1, FGFR2, PDYN, NFAT5, ANGPTL4, EFNA1, FGF23, GP6, ITGB1, PGR, CHAT, ILK, CD46, COMT, FOXC2, GUSB, ADCYAP1, ITGA5, PDCD10, PIGF, MAPT, PDGFRA, NTS,
CDK2, HK1, MPIG6B, TERF2, ROCK1P1, RELA, RTN4R, MSN, PTAFR, CTSG, PTPN12, PTPN3, FOXO1, IGF1R, ATIC, PTGES, CNR1, KMT2A, JAM3, HAND2, CD63, RGS5, PTPRD, SERPINA4, FUT2,
SLC8A1, FBLN5, RPS6KB1, NCAM1, PYGL, GDF2, STAB1, C3, TIMP4, SDHD, GNRH1, HMOX2, KL, PTP4A1, CXCL5, GAST, S1PR3, PYGB, PCDH8, SRF, CLDN1, CCK, G6PD, LGALS1, CYP11B2,
SEMA3A, NDUFB9, PTGER4, ADAM17, GSR, PYGM, RRBP1, GJB6, LBR, NR3C1, AMOT, CLDN7, CRH, MBP, PDE9A, CTNND1, FBL, ANXA7, ITGB4, CTH, HLA-DOB, MYD88, GDNF, ZHX2, FUT4,
MYH6, CARD17P, SOX18, MKI67, TJP2, HRH1, GJC1, PDE4A, AMD1, S100A4, ADAMTS1, ERAS, CDK4, ANTXR1, SCARF1, GLA, TYRO3, RAC2, STAB2, PER1, ACTA2, TRPM4, PTN, AR, BEND3,
CA4, IGLV2-14, LEPR, RUNX2, ANXA1, CA9, METAP2, CD58, REL, ICAM3, CYGB, ENPP1, PPY, RYR1, PTHLH, COL1A2, FBLL1, TACR2, DMD, IRX2-DT, CFH, ALOX5AP, LAP3, GP1BA, CAV2,
IL32, PROC, DCX, AIFM1, SCAI, PIDD1, MMP8, TMSB4X, CA1, MDK, MRC1, ATP12A, ENPEP, TAT, CLEC1B, CASR, HBB, CXCL2, ATP4A, PLA2G4A, ABCC8, LIPC, IRF6, UCN, EZR,
GLUL, LTA, EFEMP2, CP, CNMD, HTR3A, EHMT1, NCOA1, YME1L1, FLNA, AZU1, P4HB, ATP1A1, CDKN1B, AQP5, LARS1, PLA2G2A, KRAS, PRKG1, RNASE1, AMY2A, PIGA, HBD, PLTP, CDH13,
IGFBP1, GATA4, CYP2C19, MYSM1, EPAS1, CCR1, ABO, HAND1, SMPD2, PROK1, SHH, UTS2R, PCSK9, CD209, SERPING1, BMP7, RPIA, SHBG, PRL, CYP2C9, CPN1, CD47, DES, RDH11, TNFSF10,
NR1I2, CAST, LALBA, NRAS, TRPC7, ITPKC, PTPRE, GSK3B, FBN2, DSE, PLXND1, LGALS7, ACOT7, GLS2, IGLV2-8, FABP3, S1PR2, ADORA2A, STK10, RBPJ, PYY, OR4F29, EMILIN1, HDAC9, CD151,
MYL12A, UNC5B, NGFR, TGM4, CNN1, HTR1A, PLA2G10, KCNN4, CCNA2, MEOX2, LGALS13, NFATC3, MCM8, HIF3A, RAMP3, FABP4, CCR7, SP1, AHR, RUNX1, CYP2B6, BECN1, STIM1, USF1, CD248,
PER2, HMGA2, FCGRT, PTPA, PAK1, GSN, ALDH2, HSPA1A, ITGB8, RASA1, ELP1, NPHS2, MAP2K1, SERPINA5, LRP5, ACKR1, ATP2A2, TERT, IL33, GIPC1, UBA52, PTPRC, GAS6, GAP43, CEACAM1,
ENTPD1, MAOA, MON1A, HECA, TXNL4B, SERPINE2, UCP2, STX2, NTN1, ITGA6, S100A8, CSN2, LDHA, SOCS3, RET, COL4A1, PFKM, CD86, HRG, CNOT2, CAV3, NCBP1, PDHX, SDHB, CXCL11,
C1QBP, EGLN3, BCO1, SCN2A, PATE1, SDHC, KCNJ2, PON2, CYP1A1, KCNA2, PRF1, MPV17, IGFBP7, HLA-A, RBMS1, JUP, CCR3, BLVRA, IGF2, LARGE1, TGM2, GDF15, TAL1, GPER1, COL4A2,
NOX5, HLA-E, FLT3, CALR, HRH2, PIK3CG, IKBKB, MIB1, THPO, CD9, LCK, LATS2, TLR3, VHL, SYK, KLF4, GNB3, MMRN1, TNXB, IL17A, RARRES2, IL2RA, HLA-G, FUT7, POU2F3,
B3GAT1, NANP, GRK2, SMAD7, SMAD4, SLC6A4, GZMM, ITLN1, TNFRSF12A, FGF4, MNX1, PRCP, CTNNB1, SERPINH1, CLEC4G, TNXA, IVL, FOXP3, BCL2L11, OSM, HAS2, IGHV3-30, MMP10, IFNB1, MAP3K5,
DAG1, PNP, ATP6AP2, MAPK7, PPT1, FBLN1, ODC1, AQP3, IAPP, LMNA, CYSLTR2, MMUT, CYBB, IL1R1, FURIN, MAOB, KLK3, MFGE8, TRPC5, SLC7A5, NOG, MYH9, PDE3A, FZD4, PLGLB1,
NAA10, KRT7, RDX, TXNIP, ABCC1, KCNJ11, OR10T2, MEF2A, PPARD, IDO1, POP4, OR10K2, GREM2, RTN4, ITGB6, SCO2, GRB2, ABCC4, FGF7, PRDX5, PTCRA, MMP25, STK11, TES, CDIPT,
ROBO1, ITGB7, TFPI2, ETV2, NDP, STX1A, PI3, SPTA1, VLDLR, SLC2A10, FYN, HSH2D, NPTXR, BMX, XIAP, CSK, PPIA, APCS, PLCG1, AGTR2, LRP2, P2RY6, PTK2B, KCNJ10, LRSAM1,
MAPK11, NLRP12, HBE1, UST, SLC6A1, CTSA, IRF1, P2RX4, PGC, FLNB, GGT2P, RYR2, AXL, PANX1, MAP4, RAPGEF3, ORAI1, IFT122, ECE2, NR2F2, HTR1B, ELAVL1, MAPK1, ITPR3, CLCN3,
SEMA3F, CHRNA4, GET4, SELENBP1, AIRE, MARK3, KAT5, PTK2, FKBP1A, ERG, CCL7, S100A12, FOXF1, DDIT3, PTH1R, CCL4, TG, MAP2K3, PKN1, HDC, BMPER, IGFBP2, ALK, ITPR1, GLP1R,
ADGRL4, KITLG, PTPN1, PNOC, EXT1, RB1, CD80, OR10A4, EFNB1, LAMA4, GBP1, NCBP3, CSF1R, LIPA, CLEC3A, CFP, HTR1F, IL3, CD38, ARL6IP5, SLC6A7, ADM2, ABCC3, FOLH1, CCL20,
OXTR, NOCT, VEZF1, CLDN3, MIR21, ADAM15, TPH1, KRT75, SLC16A7, ATP5PF, ZNF135, SEMA3E, LMBRD1, GSTM1, CTSL, PTPRJ, CSH1, AMOTL1, HTRA2, CTNNBIP1, HVCN1, H3-3B, H3-3A, IGLL5, ATF4,
SERPINA12, CALCB, CCL19, ACAN, CEACAM8, CLEC10A, PKD1, MYL6, PER3, GPR4, MTR, ADAM10, SORT1, CSH2, RNH1, VDR, ALCAM, H3-7, FST, TACR3, NOTCH2, ARPP21, ACADS, ARHGAP35, ARHGEF1,
RYR3, BBS2, EMCN, COL8A2, CSF3, HLA-DRB1, BIRC2, EGLN2, TNFSF15, BMPR1A, C4A, KCNN3, GZMB, LMO2, CSAD, PKM, SRY, MEF2C, AGGF1, ADAMTS7, ADIPOR1, NOTCH2NLA, CPA6, CREG1, KIF6,
VIPR1, SLC35B2, GNAQ, CD19, HSF1, CYP3A4, GRHL1, HLA-DMA, FOXO4, MX1, ITGA1, CRCP, CLEC2B, KRT19, GHSR, SERPINA1, CDKN2B, TRAF6, AAMP, SLC22A8, MLANA, P2RX7, CYP7A1, COL14A1, ID3,
MICA, ATF3, CYP1B1, LBP, MDM2, PNMT, ANGPTL1, GFER, CEL, VCP, TNS1, IFNG, KRT1, NFKBIB, FBLN2, ASS1, MON2, GIP, ISL1, BET1, FCGR2A, OR10K1, FUT3, MFAP2, NKX2-5,
DHX9, FES, PLPP3, MAPK9, NR1H4, CTF1, SORL1, ARRB1, WIPF2, TEAD4, JAM2, UNK, CLU, NUCLEOLIN, SLC18A3, PTPRB, SERPINB2, P2RX2, TSKU, KRT18, UTRN, SEMA4D, ENTPD2, BCAM, MIR17,
NLE1, ADGRG6, SDHAF2, GATA6, ADGRA2, RHOJ, CXCL3, ZNF699, PDGFD, HOXD3, PFN1, CFD, KLK15, CXCL6, HSD11B2, GPC1, FOXP2, IRAK1, GCLC, MRS2, LUM, KCNK9, KLF6, PEG10, OGT,
TRPM7, CXCL13, APOC1, CTSK, CA5B, FPR2, SCPEP1, WNT2, HDX, TXNL1, ARG1, VASH2, SPHK2, PDSS1, SLC6A11, MED13L, IL13, ANGPTL3, RIPK4, COL1A1, PRKD1, LAMA5, PEPD, CXCR6, COL8A1,
LAMP1, CCL11, FOSB, AKT2, ARF3, METAP1, STC1, CD69, THBS4, PLXNB1, LOXL1, NRG1, ERVW-1, MYEF2, KCNMB1, MUC1, IGFBP5, PDE3B, FAT1, PRNP, HTN3, XRCC6, SOAT1, S100A10, GIT1,
SLC1A2, RFC2, ATP11A, EIF4EBP1, MIR210, GAN, RHOB, GOLPH3, MYH10, IFI30, APOC2, HPX, KRT8, MYL2, NDUFS7, SAA2, EPHB2, BRD4, KLF5, IGLV3-10, FSCN1, SERPINB6, ENPP2, ANO1, AQP7,
FTSJ1, HSPA12B, ATF6, NGB, DAND5, EPHA4, COLQ, SMAD5, MARCKS, IL6R, IDH1, SP6, SERP1, HK2, ENTPD5, SRPX2, TLR9, MMP19, TAF8, SIRPA, ERN1, PDE4D, KLF10, C1QTNF5, RRM1,
HAS3, APLN, NDST1, CRHR2, C1S, PKD1P6, MGAT4C, SAR1A, CD6, ADK, KCNQ5, HSPG2, SPRY1, OR10R2, ATF2, SAG, AVPR2, SLC16A3, BAD, TP53INP1, WNT1, GML, DICER1, ANGPT4, PRSS21,
SH2B3, CCL17, LAX1, APOLD1, MYDGF, RALA, XBP1, NTSR1, RCAN1, ACO2, NCR3, PDXP, RAP1A, AMELY, TNFSF11, GLRX, SLCO1C1, IRF3, MSX2, GLS, SLC12A3, KCNA4, IGFBP4, SREBF2, ADIPOR2,
ADGRB1, CAPN2, GNA11, PON3, SLCO2A1, SLC50A1, GRN, ADRB3, BMP10, MARCHF7, OPRM1, CLCA2, ZNF580, JAK1, CTLA4, LRPAP1, SHB, SERPINF1, SYNPO, AMELX, DNASE1, ADD1, GLYCAM1, CRYZ, ADAM12,
GLI1, HNRNPK, STX8, CD93, SLC1A5, IQGAP1, ANK1, JMJD6, NALF2, BIRC3, AQP2, LGALS2, SCG2, TRH, TNFSF13B, DUSP1, FGL2, LTB4R, HSD3B1, STAT6, NME2, GSTM2, PHF12, TIAM1, CD1C,
SOX9, RAP2B, IARS1, RAB1B, KCNAB2, DHFR, GNA15, CD83, DCPS, RHOA, PLAUR, EPC2, CD5, ITM2B, HSPA8, CDSN, TNFRSF25, FSCN2, IBSP, KRT15, HYAL1, NTN4, EVL, UCP1, CGA,
FAAH, FPR1, ST3GAL4, FGF5, DSP, MANEA, COL2A1, DNMT1, NQO1, CCNB1, MELTF, CALB2, IRS2, FBXO17, RAPGEF1, KRT14, LTBP1, CKLF, MIXL1, SLC35G5, SARNP, SGCD, EEF1A1, CFTR, HTR1D,
CILK1, FGB, CIB1, LAMP2, CRK, PSMA7, POR, PDXK, BMP2K, TNFAIP3, CACNA1G, SLC2A2, NOVA2, TP63, GSTT4, ARNT, ICAM4, GSTT1, PRDX1, LIG3, CA6, TLR1, SLC7A11, PLA2G6, PXDN,
MECOM, F13A1, HSPA5, SUCLG2, PGLS, SULT2A1, SRI, PROK2, CYP2E1, KCNQ1, ENO1, DPT, LST1, GC, RCHY1, ACTN4, ATM, HPGD, DKK1, CAND2, SLC16A1, BEND5, MSR1, GPR55, BPI,
IDH2, LY96, TFAM, CCN4, TUBA1A, FGA, HOXA1, GMPS, MESP1, HDGF, RPS6, VAV2, GP9, CLCA4, MTO1, CD276, P2RX3, BRAP, BCAN, CASQ2, CALB1, A1BG, EFEMP1, PRDX2, HSP90B1,
PLVAP, ZYX, NANOG, S100A13, CUL5, HSD11B1, CCR4, CXADR, FGF10, MEGF6, MIR221, PNMA1, CYP4V2, HTR2C, CTRL, COMP, RECK, IFNA2, PTPRN2, CAMP, SLC38A4, ASPSCR1, PPARGC1A, CRHR1, BLVRB,
SORD, ERAP1, SP7, LRBA, ECM1, ERBB4, ERBB3, ADAMTS4, EPHA7, EEA1, HADHA, NAAA, ZMPSTE24, EPHA1, TYMS, APOM, CIMIP1, NLRP3, NR1H3, VKORC1, RLN2, NTF3, ATP2B1
